# PD179491

Organism: Homo sapiens
Source: Probes & Drugs

Targets (4):
- OPRD1 (opioid receptor delta 1): cellular pActivity 5.11
- OPRL1 (opioid related nociceptin receptor 1): cellular pActivity 7.57
- OPRM1 (opioid receptor mu 1): cellular pActivity 6.56
- OPRK1 (opioid receptor kappa 1): cellular pActivity 5.94
